ATP1B1
Homo sapiens, miEAA, miRTarBase mature

microRNAs (2):
- hsa-miR-192-5p
- hsa-miR-218-5p
